TG(20:3(5Z,8Z,11Z)/o-18:0/20:2n6)
Homo sapiens, Harmonizome dataset HMDB Metabolites of Enzymes

Link: http://www.hmdb.ca/metabolites/HMDB51396
Set type: metabolite
Association: protein-metabolite associations by manual literature curation
Measurement: association by literature curation

Genes (34):
APOA1, APOA4, APOA5, APOB, APOC3, APOE, CD36, CEL, CES1, CETP, CPT1A, CPT1B, CPT2, DGAT1, DGAT2, LIPA, LIPC, LIPE, LIPF, LIPG, LPL, MGLL, MOGAT1, MOGAT2, MOGAT3,
MTTP, P4HB, PLB1, PNLIP, PNLIPRP1, PNLIPRP2, PNPLA3, PNPLA4, SLC27A1
